Organism: Macaca mulatta
Source: Gene Ontology annotations
Aspect: cellular component
Evidence codes: IEA electronic annotation

Genes annotated directly (1):
- MRGBP (MRG domain binding protein): part of, IEA

Further genes annotated to more specific terms (27):
LOC700393, EPC1, ACTBL2, KAT5, KAT8, MORF4L1, EP400, BRD8, EPC2, VPS72, TRRAP, ACTL8, MORF4L2, ACTL6A, ACTG1, YEATS2, ACTL6B, ACTB, DMAP1, RUVBL2, LOC705671, MBTD1, MEAF6, ACTE1, ING3,
YEATS4, RUVBL1

GO term: H4/H2A histone acetyltransferase complex
A multisubunit complex that catalyzes the acetylation of histones H4 and H2A.
Identifier: GO:0043189
Synonyms: H4/H2A HAT complex
Parent terms: is a H4 histone acetyltransferase complex
Child terms with annotated genes: NuA4 histone acetyltransferase complex (28)
